# Catalepsy

Organism: Homo sapiens
Source: DisGeNET, curated associations
Class: Mental or Behavioral Dysfunction

Associated genes (15):
- TH (tyrosine hydroxylase): score 0.32; CTD; 2 papers
- DRD2 (dopamine receptor D2): score 0.31; CTD; 4 papers
- PRL (prolactin): score 0.31; CTD; 1 papers
- ADORA1 (adenosine A1 receptor): score 0.30; CTD; 1 papers
- AGT (angiotensinogen): score 0.30; CTD; 1 papers
- CALCA (calcitonin related polypeptide alpha): score 0.30; CTD; 3 papers
- CCK (cholecystokinin): score 0.30; CTD; 2 papers
- CNR1 (cannabinoid receptor 1): score 0.30; CTD; 1 papers
- DRD1 (dopamine receptor D1): score 0.30; CTD; 3 papers
- FYN (FYN proto-oncogene, Src family tyrosine kinase): score 0.30; CTD; 1 papers
- GCG (glucagon): score 0.30; CTD; 1 papers
- NTS (neurotensin): score 0.30; CTD; 1 papers
- POMC (proopiomelanocortin): score 0.30; CTD; 2 papers
- TRH (thyrotropin releasing hormone): score 0.30; CTD; 1 papers
- PPP1R1B (protein phosphatase 1 regulatory inhibitor subunit 1B): score 0.30; CTD; 1 papers

UMLS: C0007370
